Organism: Escherichia coli K-12
Source: Gene Ontology annotations
Aspect: cellular component
Evidence codes: IBA biological aspect of ancestor

Genes annotated directly (1):
- yoeF (putative uncharacterized protein YoeF): is active in, IBA

GO term: propanediol degradation polyhedral organelle
An organelle found in bacteria consisting of a proteinaceous coat containing enzymes for the degradation of 1,2-propanediol whose purpose is the protection of the rest of the cell from the toxic propionaldehyde product of the enzyme diol dehydratase.
Identifier: GO:0031472
Parent terms: is a bacterial microcompartment
